GO term: calcineurin complex
Species: Xenopus tropicalis
Database: Gene Ontology annotations
Description: A heterodimeric calcium ion and calmodulin dependent protein phosphatase composed of catalytic and regulatory subunits; the regulatory subunit is very similar in sequence to calmodulin.
Identifier: GO:0005955
Synonyms: protein phosphatase type 2B complex
Parent terms: is a protein serine/threonine phosphatase complex; is a intracellular protein-containing complex
Aspect: cellular component
Evidence codes: IBA biological aspect of ancestor

Genes annotated directly: part of, IBA (4):
ppp3ca, ppp3cc, ppp3r1, ppp3cb
